# non-syndromic X-linked intellectual disability 21

Organism: Homo sapiens
Source: Rat Genome Database disease ontology annotations
Evidence codes: IAGP association of genotype and phenotype

A non-syndromic X-linked intellectual disability characterized by a spectrum of cognitive neurologic impairments ranging from moderate mental retardation to high-functioning autism that has material basis in hemizygous mutation in the IL1RAPL1 gene on chromosome Xp21.3-p21.2.

Genes annotated directly (1):
- IL1RAPL1 (interleukin 1 receptor accessory protein like 1): IAGP from ClinVar; IAGP from OMIM; IAGP from ClinVar PMID:25741868; 1 more

Identifier: DOID:0112022
Synonyms: INTELLECTUAL DISABILITY, X-LINKED 21; MRX21; MRX34; XLID21; X-linked intellectual developmental disorder 21; X-linked mental retardation 21
Parent terms: is a non-syndromic X-linked intellectual disability; is a X-linked recessive disease
